Phenotype: cirri
Species: Drosophila melanogaster
Database: FlyBase phenotype annotations (phenotypic class, or the anatomical structure affected)
Description: Cuticular specialization consisting of rows of serrations found at the anterior tip of the larva.
Identifier: FBbt:00002683
Synonyms: maxillary cirri
Parent terms: is a cuticular specialization; part of larval maxillary segment

Genes whose perturbation gives this phenotype (3):
- cnc (cap-n-collar): cnc<C.hs> PMID:9778513; cnc<B.hs> (heat sensitive) PMID:9778513; cnc<VL110> (ectopic) PMID:7498774; 7 more
- oc (ocelliless): oc<hs.PR> PMID:9676197
- Dfd (Deformed): Dfd<16> (larval stage) PMID:7867505; Dfd<hs.PK> (ectopic, embryonic stage, heat sensitive) PMID:8948580; Dfd<ΔA.hs> PMID:8625844; 8 more
